Organism: Drosophila melanogaster
Source: FlyBase phenotype annotations (phenotypic class, or the anatomical structure affected)
Aspect: phenotypic class

Genes whose perturbation gives this phenotype (23):
- Lztr1 (Leucine zipper like transcription regulator 1): Lztr1<KO> PMID:32339168; Lztr1<MB12128> (recessive) PMID:32339168
- CG4577 (uncharacterized protein): Spar<ΔExon1> (adult stage) PMID:38904987
- wake (wide awake): wake<D2> (adult stage) PMID:35303417
- Ilp5 (Insulin-like peptide 5): Ilp5<1> (adult stage) PMID:34998032
- brp (bruchpilot): brp<c04298> (adult stage) PMID:36469518
- Aprt (Adenine phosphoribosyltransferase): Aprt<5> (adult stage) PMID:38700995
- qvr (quiver): qvr<Δ40> (adult stage) PMID:32502393
- Srrm234 (Serine-arginine repetitive matrix 2/3/4): Srrm234<eMIC-> (adult stage, recessive) PMID:35089784
- Srr (Serine racemase): Srr<ko> PMID:31064979; Srr<KO-Flp> PMID:31064979; Srr<KO-Gal4> PMID:31064979; 2 more
- DAT (Dopamine transporter): DAT<fmn> (adult stage) PMID:32502393
- nAChRalpha1 (nicotinic Acetylcholine Receptor alpha1): nAChRα1<KO> PMID:28049707
- Daao2 (D-amino acid oxidase 2): Daao2<ko> PMID:31064979
- inc (insomniac): inc<f00285> (adult stage) PMID:32502393; inc<1> (adult stage) PMID:31278365; inc<f00285> (adult stage) PMID:38498719
- Nf1 (Neurofibromin 1): Nf1<P1> (adult stage) PMID:37593040; Nf1<P2> (adult stage) PMID:37593040; Nf1<C1> (larval stage) PMID:37593040
- mAcon1 (Mitochondrial aconitase 1): mAcon1<A259T> (adult stage, dominant) PMID:38007539
- Dif (Dorsal-related immunity factor): Dif<0407-G4> (female) PMID:38629438; Dif<1> (adult stage) PMID:38629438
- nAChRalpha4 (nicotinic Acetylcholine Receptor alpha4): nAChRα4<rye> (adult stage) PMID:32502393
- sxc (super sex combs): sxc<C941Y> (adult stage) PMID:39535175
- cac (cacophony): cac<H18> (adult stage) PMID:34015490
- Shmt (Serine hydroxymethyl transferase): Shmt<es> PMID:31064979
- Alk (Anaplastic lymphoma kinase): Alk<ΔRA> (adult stage) PMID:38904987
- Nmdar1 (NMDA receptor 1): Nmdar1<KO-Gal4> PMID:31064979
- dco (discs overgrown): dco<S> (adult stage) PMID:35139068

Phenotype: decreased sleep
Phenotype that is a decrease in the total amount or frequency of sleep (GO:0030431) over a given time interval, compared to wild-type. 'sleep' is defined as: 'Any process in which an organism enters and maintains a periodic, readily reversible state of reduced awareness and metabolic activity. Usually accompanied by physical relaxation, the onset of sleep in humans and other mammals is marked by a change in the electrical activity of the brain.'
Identifier: FBcv:0007514
Synonyms: reduced sleep
Parent terms: is a abnormal sleep
